Organism: Xenopus tropicalis
Source: Alliance of Genome Resources disease annotations
Evidence codes: IEA electronic annotation

Associated genes (1):
- satb2 (SATB homeobox 2): implicated via orthology, IEA based on Satb2 (Mmu)

Disease: isolated cleft palate
A cleft palate seen as an isolated malformation, distinct from cleft lip with or without cleft palate.
Identifier: DOID:0110213
Synonyms: isolated cleft palate, and mental retardation
Parent terms: is a intellectual disability; is a cleft palate
